# SHIKONIN

Organism: Homo sapiens
Source: Harmonizome dataset DGIdb Drug Targets 2026
Set type: drug
Association: protein-drug associations by data aggregation and curation
Measurement: association by data aggregation

A naphthoquinone that has formula C16H16O5. (Chemical Entities of Biological Interest Ontology, CHEBI_81068)

Genes (10):
- CBFB (core-binding factor subunit beta)
- RUNX1 (RUNX family transcription factor 1)
- THRB (thyroid hormone receptor beta)
- KAT2A (lysine acetyltransferase 2A)
- RECQL (RecQ like helicase)
- APEX1 (apurinic/apyrimidinic endodeoxyribonuclease 1)
- POLK (DNA polymerase kappa)
- MAPT (microtubule associated protein tau)
- VDR (vitamin D receptor)
- EHMT2 (euchromatic histone lysine methyltransferase 2)

Link: https://dgidb.org/results?searchType=drug&searchTerms=SHIKONIN
